dipeptide transmembrane transport from lysosomal lumen to cytosol
Homo sapiens, Gene Ontology annotations

The directed movement of dipeptide from the lysosomal lumen across the lysosomal membrane and into the cytosol.

Identifier: GO:0141204
Synonyms: dipeptide export from lysosomal lumen; dipeptide export from lysosome; transmembrane dipeptide transport from lysosomal lumen to cytosol
Parent terms: is a peptide transport; is a transmembrane transport from lysosomal lumen to cytosol
Aspect: biological process
Evidence codes: IDA direct assay; IEA electronic annotation

Genes annotated directly (1):
- MFSD1 (major facilitator superfamily domain containing 1): involved in, IDA PMID:38507452; IEA
